Organism: Homo sapiens
Source: Harmonizome dataset GAD Gene-Disease Associations
Set type: disease
Association: gene-disease associations curated from genetic association studies
Measurement: genetic association by data aggregation from genome-wide association and other genetic association studies

Genes (7):
AGER, GCK, GHRL, HFE, IL10, LTA, TNF

Gene list: diabetes, gestational; gestational diabetes mellitus
disease cluster belonging to disease group unknown (Genetic Association Database)
